Organism: Pseudomonas aeruginosa PAO1
Source: Gene Ontology annotations
Aspect: biological process
Evidence codes: IBA biological aspect of ancestor; IEA electronic annotation

Genes annotated directly (4):
- braF (ABC transporter ATP-binding protein): involved in, IEA
- PA4910 (ABC transporter ATP-binding protein): involved in, IEA
- PA4912 (branched-chain amino acid ABC transporter): involved in, IBA
- braD (branched-chain amino acid ABC transporter permease BraD): involved in, IBA

GO term: phenylalanine transport
The directed movement of phenylalanine, 2-amino-3-phenylpropanoic acid, into, out of or within a cell, or between cells, by means of some agent such as a transporter or pore.
Identifier: GO:0015823
Parent terms: is a carboxylic acid transport; is a nitrogen compound transport
